ARPC2 (Homo sapiens): relations recorded in MSigDB transcription factor motif sets

ARPC2 has its expression controlled by ELF1; ELK1; ETS2; GATA1; HIF1A; MECOM; NRF1; PAX4; REL; RELA; STAT4; STAT5A; YY1.